Organism: Homo sapiens
Source: Enrichr library Rare Diseases GeneRIF ARCHS4 Predictions
Set type: genes associated with a disease
Resource: https://www.ncbi.nlm.nih.gov/gene/about-generif

Genes (200):
CES1, ADH1B, CFI, SERPINA1, SMLR1, ABCG5, RBP4, KNG1, F7, SLC28A1, C4BPA, SULT2A1, ADH6, PROC, F9, C1S, PLG, AGXT2, HGD, ACAA1, AOX1, CYP2C8, CYP27A1, NUCB1, SLC39A14,
UGT2B4, SERPINA4, AGFG2, H6PD, SDS, MTND4P20, AFM, RETSAT, NR1H4, SLCO1B1, EPHX1, APOA2, PCK2, MST1, HNMT, APOH, ITIH3, C4B, PLA2G12B, OTC, G6PC1, CYP4A11, AMBP, RP11-903H12.5, C2,
PAH, ORM1, AGT, NR1I2, ACSS2, PCK1, RP4-608O15.3, APOA5, F2, OAF, TMBIM1, FGB, CEBPA, MAOB, DPYS, FTCD, GPD1, SLC22A1, ANGPTL8, SEC16B, PROS1, PNPLA2, HPX, ABCG8, GLYAT,
ALDH4A1, TMEM37, RRBP1, PRODH2, ACSM5, C3, HGFAC, TF, FGA, C4A, HPN, C3P1, SERPIND1, C6, APOC2, APOE, TMPRSS6, CYP8B1, SLCO2B1, HAO1, CPB2, APOB, GSN, BAAT, ANGPTL3,
A1CF, HNF4A, RBP5, MLXIPL, F11, BOK, C8B, FGL1, NAGLU, CFH, ASGR1, F13B, SERPINF1, PC, ITIH1, RGN, C2orf72, TM4SF5, APOC4-APOC2, APOC3, FMO3, CYP2E1, GJB1, SERPING1, F10,
CFHR5, ALB, GLUD1, AKR1C4, HPR, HP, AHSG, AADAC, C5, FMO5, GPAM, AGXT, GYS2, ACOX2, SLC22A7, SLC38A3, CYP4F2, ACSM2B, ADH1A, ASL, F5, HRG, GLYCTK, SERPINA11, ITIH2,
SLC2A2, SLC25A47, HYAL1, CYP2C9, SELENOP, SERPINC1, HMGCS2, ABCB4, SAA4, VTN, ORM2, PCYT2, TMT1A, MST1P2, CFHR2, ABCC6, TDO2, UGT2B10, INHBC, APOC1, BHMT2, ENTPD5, SEMA4G, SERPINA5, ALDH2,
CYP2D6, ASGR2, CFB, HPD, ARG1, EHHADH, SERPINA7, FGG, MBL2, ITIH4, SNTB1, SERPINF2, UGT1A4, MAT1A, ATRN, LAMP1, HSD17B6, C8A, UGT2B7, A2M, PCSK6, ANG, CYP2C18, POR, AGPAT2

Gene set: Apo A-I deficiency
